GO term: RSF complex
Species: Xenopus tropicalis
Database: Gene Ontology annotations
Description: An ISWI complex that contains an ATPase subunit of the ISWI family (SNF2H in mammals) and an RSF1 homolog. It mediates nucleosome deposition and generates regularly spaced nucleosome arrays. In mammals, RSF is involved in regulation of transcription from RNA polymerase II promoters).
Identifier: GO:0031213
Synonyms: remodeling and spacing factor complex
Parent terms: is a ISWI-type complex
Aspect: cellular component
Evidence codes: IBA biological aspect of ancestor; IEA electronic annotation

Genes annotated directly (1):
- rsf1 (remodeling and spacing factor 1): part of, IEA; IBA
